# PD005213

Organism: Homo sapiens
Source: Probes & Drugs

Targets (14):
- ABL1 (ABL proto-oncogene 1, non-receptor tyrosine kinase): biochemical pActivity 6.85
- BACE1 (beta-secretase 1): biochemical pActivity 6.66
- EGFR (epidermal growth factor receptor): biochemical pActivity 6.21
- EPHB4 (EPH receptor B4): biochemical pActivity 6.62
- HCK (HCK proto-oncogene, Src family tyrosine kinase): biochemical pActivity 7.06
- KDR (kinase insert domain receptor): biochemical pActivity 6.51
- MTOR (mechanistic target of rapamycin kinase): biochemical pActivity 6.85
- PI4KB (phosphatidylinositol 4-kinase beta): biochemical pActivity 8.1
- PIK3CA (phosphatidylinositol-4,5-bisphosphate 3-kinase catalytic subunit alpha): biochemical pActivity 7.77
- PIK3CB (phosphatidylinositol-4,5-bisphosphate 3-kinase catalytic subunit beta): biochemical pActivity 6.62
- PIK3CD (phosphatidylinositol-4,5-bisphosphate 3-kinase catalytic subunit delta): biochemical pActivity 8.22
- PIK3CG (phosphatidylinositol-4,5-bisphosphate 3-kinase catalytic subunit gamma): biochemical pActivity 7.37
- PRKDC (protein kinase, DNA-activated, catalytic subunit): biochemical pActivity 8.1
- SRC (SRC proto-oncogene, non-receptor tyrosine kinase): biochemical pActivity 6.62
